# Tracheobronchomegaly

Organism: Homo sapiens
Source: Enrichr library Rare Diseases AutoRIF ARCHS4 Predictions
Set type: genes associated with a disease
Resource: https://amp.pharm.mssm.edu/geneshot/

Genes (200):
RAB35, HLA-E, ARHGAP9, ITGAX, ZNF710, GLT1D1, LRCH4, LCP1, CXCR1, PIK3R5, SUN2, ARHGAP30, ABCA7, NCF2, AOAH, HCLS1, UPF1, SLC6A6, OAZ1, ZDHHC18, TRAPPC14, SELPLG, IMPDH1, DCAF15, CYTH1,
TRABD, MAP3K3, EML3, DPEP2, NCF1B, PTPRC, DOCK2, RASSF2, ARHGAP25, FURIN, CYTH4, DENND4B, PPM1M, GRK6, RIPOR2, SBF1, TLR4, USF2, MXD1, OGFR, VASP, ADAM8, GPSM3, CSNK1G2, P2RY13,
SIGLEC9, SSH2, STAT6, OSCAR, ICAM3, SH3BP1, ADGRE5, TNFRSF10C, RPS6KA4, CEACAM3, ARHGEF1, MNDA, ARAP1, TYK2, FPR1, TKT, GMIP, KLF16, SORL1, LILRB3, CORO7, MSRB1, SLC12A9, ABTB1, CR1,
RXRA, MYO1F, EHBP1L1, STXBP2, UNC93B1, HLA-A, GAK, SMAP2, WDTC1, ARHGAP45, DNM2, CORO1A, CDC42SE1, SHKBP1, TGFB1, SEPTIN9, R3HDM4, MCL1, APBB1IP, VNN2, WAS, VSIR, UNC13D, CLASRP, EFHD2,
STAT5B, NFAM1, APOBR, IGF2R, NCF4, REXO1, XPO6, NBEAL2, MOGS, MGAT1, ATP2A3, THEMIS2, ALOX5, CTDSP1, RNF149, FMNL1, SLC45A4, IL6R, MED25, CHST15, DOCK8, MAN2B1, TLR8, FLOT2, SIRPB1,
ATG16L2, CXCR2, SART1, ISY1-RAB43, MAP3K11, GNAI2, GRK2, PIK3CD, EVI2B, KCNQ1, SIGLEC5, ZNF865, NADK, SBNO2, TRIM25, PLCB2, PRKCD, RNF166, WIPF1, LRRC25, IL17RA, LRRK2, DGKZ, FOXO4, RGS14,
MYO9B, TMEM259, RIN3, LYN, CFP, KLF13, WDR81, HLA-B, ARHGEF18, GNB2, AP5B1, PPP6R1, PNPLA6, FRAT2, FBRS, SIPA1, ANAPC2, MARK2, FPR2, LITAF, TLR1, RPS6KA1, PREX1, ELF4, FGD3,
AQP9, SPI1, DHX34, CTSS, TCIRG1, TLR2, RASSF5, DYSF, CSF2RB, ZYX, JAML, PBX2, ARHGAP27, STK40, FGR, PROK2, CSK, RHOG, ARRB2, HRH2, HCK, TLN1, ANXA11, XAB2, ARHGAP4
